microRNA set: NONMMUG016439
Species: Mus musculus
Database: miEAA, NPInter mature

microRNAs (2):
mmu-miR-7a-5p mmu-miR-7b-5p
